NPM1 (Homo sapiens): relations recorded in curated interaction databases (part 3 of 3)

NPM1 interacts with RPL34 (IntAct/BioGRID) [PMID 30021884, 35271311]; RPL35 (IntAct/BioGRID) [PMID 25349213, 26496610]; RPL36 (IntAct/BioGRID) [PMID 26496610]; RPL36AL (IntAct/BioGRID) [PMID 26186194, 28514442, 33961781]; RPL37 (IntAct/BioGRID) [PMID 26496610]; RPL37A (IntAct/BioGRID) [PMID 26186194, 26496610, 28514442, 33961781]; RPL38 (IntAct/BioGRID) [PMID 26496610]; RPL4 (IntAct/BioGRID) [PMID 26186194, 26496610, 28514442, 33961781]; RPL5 (IntAct/BioGRID) [PMID 16648475, 26186194, 26496610, 33961781, 35271311]; RPL6 (IntAct/BioGRID) [PMID 22939629, 26186194, 26496610, 35271311]; RPL7 (IntAct/BioGRID) [PMID 15047060, 26496610]; RPL7A (IntAct/BioGRID) [PMID 15047060, 26186194, 26496610, 28514442, 33961781]; RPL7L1 (IntAct/BioGRID) [PMID 26186194, 28514442, 33961781, 35271311]; RPL8 (IntAct/BioGRID) [PMID 26496610, 28514442]; RPL9 (IntAct/BioGRID) [PMID 26496610]; RPL9P7 (IntAct/BioGRID) [PMID 26496610]; RPL9P8 (IntAct/BioGRID) [PMID 26496610]; RPLP0 (IntAct/BioGRID) [PMID 15047060, 23402259, 33961781]; RPLP1 (IntAct/BioGRID) [PMID 15047060, 23402259, 33961781, 35271311]; RPLP2 (BioGRID) [PMID 33961781]; RPN1 (IntAct) [PMID 28877994]; RPP14 (BioGRID) [PMID 33961781]; RPP25 (IntAct/BioGRID) [PMID 26186194, 28514442, 33961781]; RPP25L (IntAct/BioGRID) [PMID 26186194, 28514442, 33961781]; RPP30 (BioGRID) [PMID 33961781, 35271311].
NPM1 interacts with RPP38 (IntAct/BioGRID) [PMID 26186194, 28514442, 33961781]; RPP40 (IntAct/BioGRID) [PMID 26186194, 28514442, 33961781, 35271311]; RPRD1B (IntAct) [PMID 28877994]; RPS10 (IntAct/BioGRID) [PMID 15047060, 26496610, 35271311]; RPS11 (IntAct/BioGRID) [PMID 26496610, 35271311]; RPS12 (IntAct/BioGRID) [PMID 15047060, 23402259]; RPS13 (IntAct/BioGRID) [PMID 15047060, 26496610]; RPS14 (IntAct/BioGRID) [PMID 26496610, 34079125, 35271311]; RPS15 (IntAct/BioGRID) [PMID 26496610]; RPS15A (BioGRID) [PMID 35271311]; RPS16 (IntAct/BioGRID) [PMID 26496610]; RPS17 (IntAct/BioGRID) [PMID 26496610]; RPS18 (IntAct/BioGRID) [PMID 15047060, 26496610]; RPS19 (IntAct/BioGRID) [PMID 15047060, 26496610, 35271311]; RPS2 (IntAct/BioGRID) [PMID 26496610, 35271311]; RPS20 (IntAct/BioGRID) [PMID 25349213, 26496610, 35271311]; RPS21 (IntAct/BioGRID) [PMID 26496610, 35271311]; RPS23 (IntAct/BioGRID) [PMID 26496610]; RPS24 (IntAct/BioGRID) [PMID 15047060, 26496610, 34079125]; RPS25 (IntAct/BioGRID) [PMID 26496610]; RPS26 (BioGRID) [PMID 35271311]; RPS27 (IntAct/BioGRID) [PMID 26496610]; RPS27A (BioGRID) [PMID 30532072]; RPS27L (IntAct/BioGRID) [PMID 26496610, 35271311]; RPS28 (IntAct/BioGRID) [PMID 23402259, 26496610, 35271311].
NPM1 interacts with RPS29 (IntAct/BioGRID) [PMID 26496610]; RPS3 (IntAct/BioGRID) [PMID 26496610]; RPS3A (IntAct/BioGRID) [PMID 15047060, 26496610, 35271311]; RPS4X (IntAct/BioGRID) [PMID 15047060, 22939629, 26496610]; RPS5 (IntAct/BioGRID) [PMID 23402259, 26496610, 35271311]; RPS6 (IntAct/BioGRID) [PMID 22939629, 26496610, 29568061, 30021884, 34079125]; RPS6KA3 (IntAct/BioGRID) [PMID 31980649]; RPS6KB2 (BioGRID) [PMID 25324306]; RPS7 (IntAct/BioGRID) [PMID 15047060, 25349213, 35271311]; RPS8 (IntAct/BioGRID) [PMID 15047060, 26186194, 26496610, 35271311]; RPS9 (IntAct/BioGRID) [PMID 15047060, 26496610, 33961781, 35271311]; RPSA (IntAct/BioGRID) [PMID 15047060, 26496610, 28877994]; RRBP1 (IntAct/BioGRID) [PMID 28877994, 35271311]; RRP1 (BioGRID) [PMID 33961781]; RRP12 (IntAct/BioGRID) [PMID 26496610, 33961781]; RRP15 (BioGRID) [PMID 33961781, 35271311]; RRP1B (IntAct/BioGRID) [PMID 19710015, 20926688, 33961781]; RRP8 (IntAct/BioGRID) [PMID 26186194, 28514442, 33961781, 35271311]; RRS1 (IntAct/BioGRID) [PMID 26186194, 28514442, 33961781, 35271311]; RSBN1 (BioGRID) [PMID 35271311]; RSBN1L (BioGRID) [PMID 35271311]; RSL1D1 (IntAct/BioGRID) [PMID 26186194, 26496610, 30532072, 33961781]; RSL24D1 (BioGRID) [PMID 26186194, 33961781]; RSPRY1 (IntAct) [PMID 28877994]; RTCB (IntAct/BioGRID) [PMID 26496610].
NPM1 interacts with RUFY1 (BioGRID) [PMID 36282215]; RUNX1 (BioGRID) [PMID 18073335]; RUVBL1 (DIP/BioGRID) [PMID 18087039, 20080577]; RUVBL2 (DIP) [PMID 20080577]; RXRA (BioGRID) [PMID 1314167, 7705655, 9121466, 9415406, 9582446, 12052862 and 11 more]; RXRB (BioGRID) [PMID 15604093, 16189514, 21988832, 26871637, 28514442, 29892012 and 1 more]; RXRG (BioGRID) [PMID 15604093, 16189514, 21516116, 21988832, 25416956, 25910212 and 2 more]; RYK (BioGRID) [PMID 21875946]; S100A10 (BioGRID) [PMID 23402259]; S100A11 (BioGRID) [PMID 23402259]; S100A3 (BioGRID) [PMID 30532072]; SAFB (IntAct) [PMID 28877994]; SAMD12 (BioGRID) [PMID 31406141]; SAMM50 (BioGRID) [PMID 23402259]; SAP130 (BioGRID) [PMID 18212063]; SARDH (IntAct/BioGRID) [PMID 30021884]; SBDS (BioGRID) [PMID 19602484]; SCAF1 (IntAct/BioGRID) [PMID 26496610]; SCML1 (BioGRID) [PMID 35271311]; SDAD1 (BioGRID) [PMID 26186194, 35271311]; SDC4 (IntAct) [PMID 28877994]; SEC13 (IntAct) [PMID 28877994]; SEC23A (IntAct) [PMID 28877994]; SEC23B (IntAct) [PMID 28877994]; SEC24C (IntAct) [PMID 28877994].
NPM1 interacts with SEC61A1 (BioGRID) [PMID 35271311]; SEC61B (BioGRID) [PMID 35271311]; SEH1L (IntAct) [PMID 28877994]; SELENBP1 (BioGRID) [PMID 30532072]; SEMA7A (IntAct) [PMID 28877994]; SENP3 (IntAct/BioGRID/HPRD) [PMID 18259216, 21326211, 33961781]; SENP5 (IntAct/BioGRID) [PMID 26186194, 28514442, 33961781, 35271311]; SEPHS1 (IntAct) [PMID 28877994]; SEPTIN2 (IntAct) [PMID 28877994]; SEPTIN7 (IntAct) [PMID 28877994]; SERBP1 (IntAct/BioGRID) [PMID 26496610]; SERPINH1 (IntAct) [PMID 28877994]; SET (IntAct/HPRD) [PMID 14759373, 28877994]; SETD1A (IntAct) [PMID 28877994]; SETD2 (IntAct/BioGRID) [PMID 30021884]; SF1 (IntAct) [PMID 28877994]; SF3B1 (HPRD) [PMID 15848144]; SF3B3 (HPRD) [PMID 15848144]; SFPQ (IntAct/HPRD) [PMID 15848144, 28877994]; SGF29 (IntAct) [PMID 28877994]; SGPL1 (BioGRID) [PMID 35271311]; SGTA (IntAct) [PMID 28877994]; SH3GL1 (IntAct) [PMID 28877994]; SH3GL3 (IntAct) [PMID 14968112]; SH3KBP1 (IntAct) [PMID 28877994].
NPM1 interacts with SHC1 (HPRD) [PMID 8633037]; SHKBP1 (IntAct) [PMID 28877994]; SIAH1 (BioGRID) [PMID 18073335, 23027902]; SIPA1L3 (IntAct) [PMID 28877994]; SIRT1 (BioGRID) [PMID 19934264, 20431927, 34079125]; SIRT6 (BioGRID) [PMID 24169447, 34244565]; SIRT7 (BioGRID) [PMID 22586326, 33495326]; SKI (BioGRID) [PMID 16424870, 19341714]; SKIC2 (IntAct/BioGRID) [PMID 26496610, 35271311]; SKIC3 (IntAct/BioGRID) [PMID 26496610, 35271311]; SLAIN2 (BioGRID) [PMID 23402259]; SLBP (IntAct) [PMID 28877994]; SLC25A3 (BioGRID) [PMID 23402259]; SLC25A5 (IntAct/BioGRID) [PMID 23402259, 24502978]; SLC27A6 (IntAct/BioGRID) [PMID 30021884]; SLFN11 (BioGRID) [PMID 33536335]; SLIT2 (BioGRID) [PMID 35271311]; SMAD3 (BioGRID) [PMID 12527889]; SMARCA4 (IntAct/BioGRID) [PMID 14968112, 20460684]; SMARCA5 (IntAct/BioGRID) [PMID 26496610, 33961781]; SMARCD3 (BioGRID) [PMID 17363140]; SMC5 (IntAct) [PMID 36373674]; SMC6 (IntAct) [PMID 14968112]; SMN1 (IntAct/BioGRID) [PMID 19928837, 28877994]; SMN2 (IntAct/BioGRID) [PMID 19928837, 28877994].
NPM1 interacts with SMTN (IntAct) [PMID 28877994]; SNAI1 (BioGRID) [PMID 29331416]; SNCA (BioGRID) [PMID 36634849]; SND1 (IntAct/BioGRID) [PMID 26496610, 35271311]; SNIP1 (BioGRID) [PMID 30404004]; SNRNP200 (BioGRID/HPRD) [PMID 15848144, 35831314]; SNRNP40 (BioGRID) [PMID 18212063, 37689310]; SNRNP70 (IntAct/BioGRID) [PMID 28877994, 29802200, 30532072]; SNRPA1 (HPRD) [PMID 15848144]; SNRPD1 (BioGRID) [PMID 23402259]; SNRPD2 (BioGRID) [PMID 23402259]; SNRPF (BioGRID) [PMID 23402259]; SNW1 (IntAct/BioGRID) [PMID 19934264, 28877994]; SNX9 (IntAct) [PMID 28877994]; SOCS1 (IntAct) [PMID 14968112]; SOCS5 (IntAct) [PMID 14968112]; SORBS1 (IntAct) [PMID 28877994]; SORBS2 (IntAct) [PMID 28877994]; SOX2 (BioGRID) [PMID 21280222]; SP1 (BioGRID) [PMID 10361124, 18270252, 19074833, 19401466]; SP110 (BioGRID) [PMID 31753913]; SPATS2L (BioGRID) [PMID 35271311]; SPDL1 (BioGRID) [PMID 30258100]; SPI1 (BioGRID) [PMID 20159610]; SPIN1 (BioGRID) [PMID 23402259].
NPM1 interacts with SPINT1 (IntAct) [PMID 28877994]; SPRTN (BioGRID) [PMID 33567341]; SPTAN1 (IntAct) [PMID 28877994]; SPTBN1 (IntAct) [PMID 28877994]; SPTY2D1 (IntAct/BioGRID) [PMID 26186194, 28514442, 33961781]; SQSTM1 (IntAct/BioGRID) [PMID 21187718, 23402259, 25973309, 28877994, 33545068]; SRC (IntAct/BioGRID) [PMID 12612084, 17641689, 28877994]; SREK1 (BioGRID/HPRD) [PMID 14559993, 33961781]; SRF (BioGRID) [PMID 11641790]; SRP19 (BioGRID) [PMID 35271311]; SRP54 (BioGRID) [PMID 35271311]; SRP68 (BioGRID) [PMID 35271311]; SRP72 (IntAct/BioGRID) [PMID 26496610, 35271311]; SRPK1 (BioGRID) [PMID 35271311]; SRPK2 (BioGRID) [PMID 33961781]; SRRM2 (IntAct) [PMID 28877994]; SRRT (IntAct/BioGRID) [PMID 23402259, 28877994]; SRSF1 (IntAct/BioGRID/HPRD) [PMID 15848144, 16376875, 19116412]; SRSF5 (BioGRID) [PMID 33961781]; SSB (BioGRID) [PMID 35831314]; SSR1 (IntAct) [PMID 28877994]; SSRP1 (IntAct/BioGRID) [PMID 15047060, 35831314]; STAB2 (IntAct/BioGRID) [PMID 30021884]; STAT3 (IntAct) [PMID 14968112]; STAT5A (BIND) [PMID 15735688].
NPM1 interacts with STAU1 (BioGRID) [PMID 23125841, 30948266, 33961781]; STAU2 (BioGRID) [PMID 33961781]; STIP1 (BioGRID) [PMID 35831314]; STK38 (BioGRID) [PMID 23402259]; STOML2 (IntAct) [PMID 28877994]; STON2 (IntAct) [PMID 28877994]; STX7 (IntAct/BioGRID) [PMID 30021884]; SUB1 (BIND) [PMID 15893730]; SUMO1 (IntAct/DIP) [PMID 17535915]; SUMO2 (IntAct/BioGRID) [PMID 18259216, 32786267]; SUMO3 (IntAct/DIP) [PMID 17535915]; SUPT16H (IntAct/BioGRID) [PMID 26496610, 35831314]; SUPT20H (IntAct/BioGRID) [PMID 30021884]; SURF4 (BioGRID) [PMID 22939629]; SURF6 (IntAct/BioGRID/HPRD) [PMID 9548374, 26186194, 28514442, 33961781, 35271311]; SUV39H1 (BioGRID) [PMID 16449642]; SUZ12 (IntAct/BioGRID) [PMID 17560333, 30021884]; SWAP70 (BioGRID) [PMID 9642267]; SYNE1 (BioGRID) [PMID 30021884]; SYNE2 (IntAct/BioGRID) [PMID 30021884]; SYT7 (IntAct/BioGRID) [PMID 30021884]; TAB1 (BioGRID) [PMID 23402259]; TAB2 (BioGRID) [PMID 23402259]; TADA3 (BioGRID) [PMID 12235159, 20413580]; TAF1 (BIND) [PMID 12808131, 15899964].
NPM1 interacts with TAF1A (BioGRID) [PMID 33961781]; TAF1C (BioGRID) [PMID 33961781]; TAF1D (IntAct/BioGRID) [PMID 26186194, 28514442, 33961781]; TAF3 (IntAct/BioGRID) [PMID 23402259, 30021884]; TARDBP (BioGRID) [PMID 20020773]; TBL1XR1 (BioGRID) [PMID 16469706]; TBL3 (BioGRID) [PMID 33961781, 35271311]; TBP (BIND) [PMID 15893730]; TCERG1 (BioGRID) [PMID 15456888]; TCOF1 (HPRD) [PMID 15848144]; TCP1 (BioGRID) [PMID 23402259]; TDG (BioGRID) [PMID 12874288, 24394593]; TDRD3 (BioGRID) [PMID 35271311]; TEKT4 (BioGRID) [PMID 25416956]; TENT4B (IntAct/BioGRID) [PMID 26186194, 28514442, 33961781]; TENT5C (BioGRID) [PMID 32963011]; TERT (IntAct) [PMID 28255170]; TEX10 (IntAct/BioGRID) [PMID 26186194, 26496610, 28514442, 33961781, 35271311]; TEX15 (BioGRID) [PMID 23402259]; TFAP2A (IntAct/BioGRID/HPRD) [PMID 17318229, 19074833]; TGOLN2 (BioGRID) [PMID 35696571]; THOC2 (IntAct/BioGRID) [PMID 30021884]; TIPARP (BioGRID) [PMID 35439318]; TLE1 (BioGRID) [PMID 35831314]; TMEM54 (BioGRID) [PMID 22982681].
NPM1 interacts with TMUB1 (BioGRID) [PMID 24240191]; TNF (BioGRID) [PMID 27545878]; TNIP1 (BioGRID) [PMID 19732752]; TNPO1 (IntAct) [PMID 15047060]; TOP1 (IntAct/BioGRID/HPRD) [PMID 15848144, 35831314]; TOP2A (BioGRID/HPRD) [PMID 14759373, 15848144, 35271311, 35831314]; TOP2B (BioGRID) [PMID 18212063, 35271311, 35831314]; TP53 (IntAct/BioGRID/HPRD) [PMID 12080348, 15082766, 15144954, 15310764, 15964625, 16376884 and 4 more]; TPR (BioGRID) [PMID 23402259]; TRAF6 (IntAct/BioGRID) [PMID 17353931, 33201521]; TRDN (IntAct/BioGRID) [PMID 30021884]; TRIB3 (BioGRID) [PMID 28486108, 32929351]; TRIM21 (BioGRID) [PMID 23402259]; TRIM23 (BioGRID) [PMID 35844135]; TRIM24 (BioGRID) [PMID 8598193, 9115274, 12503607, 31753913]; TRIM25 (IntAct/BioGRID) [PMID 22810585, 29117863]; TRIM28 (BioGRID) [PMID 23402259, 26055329, 32068487]; TRIM31 (BioGRID) [PMID 34650049]; TRIM32 (BioGRID) [PMID 21984809]; TRIM37 (BioGRID) [PMID 33194618]; TRIM67 (BioGRID) [PMID 36215168]; TRIP12 (IntAct/DIP) [PMID 20208519]; TRIP4 (BioGRID) [PMID 10454579, 27684187, 35271311]; TRMT10B (IntAct/BioGRID) [PMID 30021884]; TRMT112 (IntAct/BioGRID) [PMID 26496610].
NPM1 interacts with TRMT1L (BioGRID) [PMID 35271311]; TRMT61A (BioGRID) [PMID 22863883]; TRRAP (BioGRID) [PMID 23402259]; TSPYL1 (BioGRID) [PMID 33961781]; TSR1 (IntAct/BioGRID) [PMID 26496610]; TTC27 (BioGRID) [PMID 23402259]; TTF1 (BioGRID) [PMID 33961781]; TTN (IntAct/BioGRID) [PMID 30021884]; TUBA1A (IntAct) [PMID 15047060, 27291054]; TUBA1C (BioGRID) [PMID 23402259, 34079125]; TUBB (IntAct) [PMID 15047060]; TUBB3 (IntAct/BioGRID) [PMID 23402259, 27291054]; TUBE1 (BioGRID) [PMID 35271311]; TUFM (BioGRID) [PMID 23402259]; TXN (IntAct/BioGRID) [PMID 23402259, 34237247]; TXNDC12 (BioGRID) [PMID 23402259]; U2AF2 (BioGRID) [PMID 26641092]; UBASH3A (IntAct) [PMID 14968112]; UBB (IntAct/BioGRID) [PMID 15047060, 34079125]; UBC (IntAct/BioGRID) [PMID 16196087, 18259216, 20713529]; UBE2M (BioGRID) [PMID 28581483]; UBE3A (BioGRID) [PMID 16713569, 33995501]; UBL4A (BioGRID) [PMID 23246001]; UBQLN1 (BioGRID) [PMID 20693704]; UBQLN2 (BioGRID) [PMID 30442662].
NPM1 interacts with UBTF (IntAct) [PMID 21297583]; UFL1 (BioGRID) [PMID 32807901]; ULK1 (BioGRID) [PMID 33201521]; UNC5C (BioGRID) [PMID 23402259]; UQCRH (IntAct/BioGRID) [PMID 21988832, 23402259]; URB1 (IntAct/BioGRID) [PMID 26186194, 28514442, 33961781]; USF2 (IntAct/BioGRID) [PMID 17353931]; USP10 (IntAct/BioGRID) [PMID 26496610, 35271311]; USP15 (BioGRID) [PMID 23402259]; USP36 (IntAct/BioGRID) [PMID 19679658, 26186194, 28514442, 33961781]; USP7 (BioGRID) [PMID 23208507]; UTP14A (BioGRID) [PMID 33961781]; UTP15 (BioGRID) [PMID 26344197, 33961781]; UTP18 (BioGRID) [PMID 33961781]; UTP3 (BioGRID) [PMID 35271311]; UTP4 (BioGRID) [PMID 33961781]; UTRN (BioGRID) [PMID 23402259]; VASP (BioGRID) [PMID 23402259]; VCAM1 (IntAct/BioGRID) [PMID 19738201, 22623428]; VCP (BioGRID) [PMID 23402259, 31700049, 35562734]; VDAC1 (IntAct/BioGRID) [PMID 15047060, 34079125]; VDAC2 (IntAct) [PMID 15047060]; VDAC3 (IntAct) [PMID 15047060]; VIM (IntAct) [PMID 15047060]; VIRMA (BioGRID) [PMID 29507755].
NPM1 interacts with VRK1 (BioGRID) [PMID 28927264]; VRK3 (BioGRID) [PMID 28927264]; WASF2 (BioGRID) [PMID 35271311]; WDR12 (BioGRID) [PMID 33961781, 35271311]; WDR18 (IntAct/BioGRID) [PMID 21326211, 26496610]; WDR26 (BioGRID) [PMID 23402259]; WDR3 (BioGRID) [PMID 33961781, 35271311]; WDR36 (BioGRID) [PMID 33961781]; WDR43 (BioGRID) [PMID 33961781]; WDR5 (BioGRID) [PMID 33022573]; WDR55 (BioGRID) [PMID 33961781]; WDR74 (BioGRID) [PMID 33961781]; WDTC1 (BioGRID) [PMID 37689310]; WEE2-AS1 (BioGRID) [PMID 36123327]; WTIP (BioGRID) [PMID 20133701]; WWOX (BioGRID) [PMID 24550385]; WWP1 (BioGRID) [PMID 34615546]; WWP2 (BioGRID) [PMID 25071155, 31048545]; XPC (IntAct/BioGRID) [PMID 26496610]; XPO1 (BIND/BioGRID/HPRD) [PMID 16041368, 22833565]; XRCC4 (BioGRID) [PMID 35831314]; XRCC5 (DIP/BioGRID) [PMID 20080577, 35831314]; XRCC6 (DIP/BioGRID) [PMID 20080577, 35831314]; YAP1 (BioGRID) [PMID 25796446]; YBX1 (IntAct/BioGRID) [PMID 15047060, 20431927, 23402259].
NPM1 interacts with YBX3 (BioGRID) [PMID 20431927, 35831314]; YOD1 (BioGRID) [PMID 35847510]; YWHAE (BioGRID) [PMID 20462248, 23402259]; YWHAQ (BioGRID) [PMID 15161933, 20618440]; YWHAZ (IntAct/BioGRID) [PMID 15161933, 20618440, 23402259]; YY1 (BioGRID) [PMID 16170350]; ZBTB11 (BioGRID) [PMID 33961781]; ZBTB16 (BioGRID) [PMID 14521715]; ZBTB18 (IntAct) [PMID 35800763]; ZBTB21 (BioGRID) [PMID 35271311]; ZBTB48 (BioGRID) [PMID 35271311]; ZBTB9 (IntAct/BioGRID) [PMID 30021884]; ZC3H15 (BioGRID) [PMID 35271311]; ZC3H18 (IntAct/BioGRID) [PMID 29298432]; ZC3HAV1 (BioGRID) [PMID 33961781]; ZC3HC1 (HPRD) [PMID 12748172]; ZCCHC7 (IntAct/BioGRID) [PMID 30021884]; ZEB1 (BioGRID) [PMID 34462429]; ZFP36L2 (BioGRID) [PMID 29449217]; ZFP62 (IntAct/BioGRID) [PMID 26186194, 28514442, 33961781]; ZMYND8 (BioGRID) [PMID 31753913]; ZNF131 (BioGRID) [PMID 26841866]; ZNF16 (BioGRID) [PMID 33961781]; ZNF181 (IntAct/BioGRID) [PMID 30021884]; ZNF22 (IntAct/BioGRID) [PMID 26186194, 28514442, 33961781].
NPM1 interacts with ZNF330 (BioGRID) [PMID 34079125]; ZNF496 (IntAct/BioGRID) [PMID 30021884]; ZNF512 (BioGRID) [PMID 26186194, 33961781]; ZNF622 (IntAct/BioGRID) [PMID 26496610, 35271311]; ZNF638 (BioGRID) [PMID 33961781]; ZNF668 (BioGRID) [PMID 21852383, 26186194, 33961781]; ZNF692 (BioGRID) [PMID 35271311]; ZNF746 (BioGRID) [PMID 25315684]; ZNF770 (BioGRID) [PMID 33961781]; ZNF771 (BioGRID) [PMID 33961781]; ZNF800 (IntAct/BioGRID) [PMID 26186194, 28514442, 33961781]; ZRANB1 (BioGRID) [PMID 35944360]; ZYX (BioGRID) [PMID 22939629].
NPM1 is in a complex with ACTA2 (CORUM) [PMID 12777385]; ACTB (CORUM) [PMID 15607978]; ACTG2 (CORUM) [PMID 12777385]; BRIX1 (CORUM) [PMID 12777385]; CALM1 (CORUM) [PMID 16522924]; CALM2 (CORUM) [PMID 16522924]; CALM3 (CORUM) [PMID 16522924]; CALR (CORUM) [PMID 16522924]; CDKN2A (CORUM) [PMID 15989956]; CTCF (CORUM) [PMID 14759373]; DDX21 (CORUM) [PMID 12777385]; DHX30 (CORUM) [PMID 16522924]; DHX9 (CORUM) [PMID 12777385]; EBNA1BP2 (CORUM) [PMID 12777385]; EEF1A1 (CORUM) [PMID 12777385]; EEF2 (CORUM) [PMID 12777385]; EIF3L (CORUM) [PMID 16522924]; FBL (CORUM) [PMID 12777385]; GNL3 (CORUM) [PMID 12777385]; H1-10 (CORUM) [PMID 12777385]; H1-3 (CORUM) [PMID 12777385]; H2AC18 (CORUM) [PMID 14759373]; H2AC19 (CORUM) [PMID 14759373]; H2AX (CORUM) [PMID 16522924]; H2AZ1 (CORUM) [PMID 14759373].
NPM1 is in a complex with H2BC14 (CORUM) [PMID 12777385, 16522924]; H2BC26 (CORUM) [PMID 16522924]; H2BC3 (CORUM) [PMID 16522924]; H4C1 (CORUM) [PMID 16522924]; H4C11 (CORUM) [PMID 16522924]; H4C12 (CORUM) [PMID 16522924]; H4C13 (CORUM) [PMID 16522924]; H4C14 (CORUM) [PMID 16522924]; H4C15 (CORUM) [PMID 16522924]; H4C16 (CORUM) [PMID 16522924]; H4C2 (CORUM) [PMID 16522924]; H4C3 (CORUM) [PMID 16522924]; H4C4 (CORUM) [PMID 16522924]; H4C5 (CORUM) [PMID 16522924]; H4C6 (CORUM) [PMID 16522924]; H4C8 (CORUM) [PMID 16522924]; H4C9 (CORUM) [PMID 16522924]; HNRNPA1 (CORUM) [PMID 12777385]; HNRNPM (CORUM) [PMID 12777385]; HNRNPR (CORUM) [PMID 16522924]; HNRNPU (CORUM) [PMID 12777385]; HSPA4 (CORUM) [PMID 15607978]; HSPA5 (CORUM) [PMID 16522924]; HUWE1 (CORUM) [PMID 15989956]; IGF2BP1 (CORUM) [PMID 12777385].
NPM1 is in a complex with ILF2 (CORUM) [PMID 12777385]; ILF3 (CORUM) [PMID 12777385]; KPNA1 (CORUM) [PMID 14759373]; KPNA3 (CORUM) [PMID 14759373]; LMNA (CORUM) [PMID 14759373]; LUC7L2 (CORUM) [PMID 12777385]; LYAR (CORUM) [PMID 12777385]; MYBBP1A (CORUM) [PMID 12777385]; MYH10 (CORUM) [PMID 15607978]; NAP1L1 (CORUM) [PMID 12777385]; NCL (CORUM) [PMID 12777385, 15607978]; NOLC1 (CORUM) [PMID 12777385]; NONO (CORUM) [PMID 15607978]; NOP56 (CORUM) [PMID 12777385]; NOP58 (CORUM) [PMID 12777385]; PABPC1 (CORUM) [PMID 16522924]; PARP1 (CORUM) [PMID 14759373, 15607978, 16522924]; PTCD3 (CORUM) [PMID 16522924]; PWP1 (CORUM) [PMID 12777385]; RAD50 (CORUM) [PMID 15607978]; RBM28 (CORUM) [PMID 12777385]; RPL10 (CORUM) [PMID 12777385]; RPL10A (CORUM) [PMID 12777385]; RPL11 (CORUM) [PMID 12777385]; RPL12 (CORUM) [PMID 12777385].
NPM1 is in a complex with RPL13 (CORUM) [PMID 12777385]; RPL13A (CORUM) [PMID 12777385]; RPL14 (CORUM) [PMID 12777385]; RPL15 (CORUM) [PMID 12777385]; RPL17 (CORUM) [PMID 12777385]; RPL18 (CORUM) [PMID 12777385]; RPL18A (CORUM) [PMID 12777385]; RPL19 (CORUM) [PMID 12777385]; RPL21 (CORUM) [PMID 12777385]; RPL22 (CORUM) [PMID 12777385]; RPL23 (CORUM) [PMID 12777385]; RPL23A (CORUM) [PMID 12777385]; RPL24 (CORUM) [PMID 12777385]; RPL26 (CORUM) [PMID 12777385]; RPL27 (CORUM) [PMID 12777385]; RPL27A (CORUM) [PMID 12777385]; RPL28 (CORUM) [PMID 12777385]; RPL29 (CORUM) [PMID 12777385]; RPL3 (CORUM) [PMID 12777385]; RPL30 (CORUM) [PMID 12777385]; RPL31 (CORUM) [PMID 12777385]; RPL32 (CORUM) [PMID 12777385]; RPL35 (CORUM) [PMID 12777385]; RPL35A (CORUM) [PMID 12777385]; RPL36 (CORUM) [PMID 12777385].
NPM1 is in a complex with RPL36A (CORUM) [PMID 12777385]; RPL37A (CORUM) [PMID 12777385]; RPL39 (CORUM) [PMID 12777385]; RPL4 (CORUM) [PMID 12777385]; RPL5 (CORUM) [PMID 12777385]; RPL6 (CORUM) [PMID 12777385]; RPL7 (CORUM) [PMID 12777385]; RPL7A (CORUM) [PMID 12777385]; RPL8 (CORUM) [PMID 12777385]; RPL9 (CORUM) [PMID 12777385]; RPL9P7 (CORUM) [PMID 12777385]; RPL9P8 (CORUM) [PMID 12777385]; RPLP0 (CORUM) [PMID 12777385]; RPLP1 (CORUM) [PMID 12777385]; RPLP2 (CORUM) [PMID 12777385]; RPS11 (CORUM) [PMID 12777385]; RPS12 (CORUM) [PMID 12777385]; RPS13 (CORUM) [PMID 12777385]; RPS14 (CORUM) [PMID 12777385]; RPS15 (CORUM) [PMID 12777385]; RPS15A (CORUM) [PMID 12777385]; RPS16 (CORUM) [PMID 12777385]; RPS17 (CORUM) [PMID 12777385]; RPS18 (CORUM) [PMID 12777385]; RPS2 (CORUM) [PMID 12777385].
NPM1 is in a complex with RPS23 (CORUM) [PMID 12777385]; RPS24 (CORUM) [PMID 12777385]; RPS29 (CORUM) [PMID 12777385]; RPS3A (CORUM) [PMID 12777385]; RPS6 (CORUM) [PMID 12777385]; RPS7 (CORUM) [PMID 12777385]; RPS8 (CORUM) [PMID 12777385]; RPS9 (CORUM) [PMID 12777385]; RSL1D1 (CORUM) [PMID 12777385]; SCYL2 (CORUM) [PMID 12777385]; SLC25A5 (CORUM) [PMID 12777385]; SNU13 (CORUM) [PMID 12777385]; SRP14 (CORUM) [PMID 12777385]; SRPK1 (CORUM) [PMID 12777385]; SSB (CORUM) [PMID 16522924]; SSRP1 (CORUM) [PMID 16522924]; SUPT16H (CORUM) [PMID 16522924]; TCOF1 (CORUM) [PMID 12777385]; TLE1 (CORUM) [PMID 15607978]; TOP1 (CORUM) [PMID 12777385]; TOP2A (CORUM) [PMID 14759373]; TOP2B (CORUM) [PMID 15607978]; TUBA1A (CORUM) [PMID 12777385]; TUBB1 (CORUM) [PMID 12777385]; TUFM (CORUM) [PMID 12777385].
NPM1 is in a complex with U2AF1 (CORUM) [PMID 12777385]; U2AF2 (CORUM) [PMID 12777385]; YBX1 (CORUM) [PMID 12777385]; YBX3 (CORUM) [PMID 16522924].